Organism: Dictyostelium discoideum
Source: Gene Ontology annotations
Aspect: molecular function
Evidence codes: IBA biological aspect of ancestor; IEA electronic annotation

Genes annotated directly (2):
- DDB_G0280371 (hypothetical protein): enables, IEA; IBA
- DDB_G0278551 (hypothetical protein): enables, IEA; IBA

GO term: glycerol kinase activity
Catalysis of the reaction: ATP + glycerol = sn-glycerol 3-phosphate + ADP + 2 H+.
Identifier: GO:0004370
Parent terms: is a kinase activity; is a phosphotransferase activity, alcohol group as acceptor
